protein serine/threonine kinase activity
Candidozyma auris, Gene Ontology annotations

Catalysis of the reactions: ATP + protein serine = ADP + protein serine phosphate, and ATP + protein threonine = ADP + protein threonine phosphate.

Identifier: GO:0004674
Parent terms: is a protein kinase activity
Child terms with annotated genes: cyclin-dependent protein serine/threonine kinase activity (1); MAP kinase activity (2); ribosomal protein S6 kinase activity (1); MAP kinase kinase kinase kinase activity (1); RNA polymerase II CTD heptapeptide repeat kinase activity (3); histone H3S10 kinase activity (1)
Aspect: molecular function
Evidence codes: IEA electronic annotation

Genes annotated directly: enables, IEA (32):
B9J08_000103 B9J08_000171 B9J08_000248 B9J08_000288 B9J08_000432 B9J08_000524 B9J08_000549 B9J08_000984 B9J08_001348 B9J08_003735 B9J08_003822 B9J08_004340 B9J08_005073 B9J08_005249 B9J08_005567 CJI97_000108 CJI97_000249 CJI97_000289 CJI97_000292 CJI97_000432 CJI97_000730 CJI97_000840 CJI97_001531 CJI97_002251 CJI97_002843
CJI97_002884 CJI97_003186 CJI97_003430 CJI97_003994 MEC1 TPK1 TPK2

Further genes annotated to more specific terms (4):
- MKC1 (mitogen-activated serine/threonine-protein kinase SLT2)
- B9J08_004369
- B9J08_005216
- CJI97_002734
